peptide deformylase activity
Canis lupus familiaris, Gene Ontology annotations

Catalysis of the reaction: formyl-L-methionyl peptide + H2O = formate + methionyl peptide.

Identifier: GO:0042586
Parent terms: is a hydrolase activity, acting on carbon-nitrogen (but not peptide) bonds, in linear amides
Aspect: molecular function
Evidence codes: IBA biological aspect of ancestor; IEA electronic annotation

Genes annotated directly (1):
- PDF (peptide deformylase, mitochondrial): enables, IEA; IBA
